Organism: Mus musculus
Source: Gene Ontology annotations
Aspect: molecular function
Evidence codes: IBA biological aspect of ancestor; IDA direct assay; IEA electronic annotation; IMP mutant phenotype; ISO sequence orthology; ISS sequence or structural similarity

Genes annotated directly (2):
- Pgk2: enables, IMP (occurs in sperm) PMID:19759366; IDA PMID:2823118; IEA; ISS; 2 more
- Pgk1: enables, IDA PMID:17248765; IDA PMID:4817529; IDA PMID:6852525; IDA PMID:943046; 4 more

GO term: phosphoglycerate kinase activity
Catalysis of the reaction: 3-phospho-D-glycerate + ATP = 3-phospho-D-glyceroyl phosphate + ADP + H+.
Identifier: GO:0004618
Parent terms: is a kinase activity; is a phosphotransferase activity, carboxyl group as acceptor
